Transcription factor: ZNF578 (zinc finger protein 578)
Species: Homo sapiens
Database: ChEA3 tissue library, skin
Content: genes co-expressed with the factor in samples of this tissue

Co-expressed genes (300):
ABC7-42418200C9.1, MTHFD2P1, C16orf54, PTGIR, RP5-994D16.11, RPGRIP1, LLNLF-187D8.1, PCDHB1, MIR9-1HG, PPIL6, RP11-93O17.2, RPS3AP46, TBR1, PGBD4, DPP6, UBTFL9, FAM110D, SULT1A1, EFR3B, MS4A10, CNR2, LRRC37A, RP11-113I24.1, HMGN1P14, GPR85,
CTD-2062F14.2, GPR35, PPM1N, ARHGAP44, SYT12, ANKS4B, BCDIN3D, TRIM72, AC083899.1, CELF4, RHD, ZNF66, PDE11A, CDKL1, ELAVL3, GCM1, ADRB1, GBP1P1, MYO3B, ALG14, SLC25A48, SCUBE1, RP11-43P5.1, EMX2, CHST5,
PCNX2, CD3G, MYOG, SHOX, CNDP1, CSF2RA, RNASEH2B, GDPGP1, NIFKP4, MMACHC, RP11-451G4.2, AFMID, PDGFA, CELF5, RPS2P45, AMER3, SUZ12P1, ZNF333, ZNF414, PAK3, CACNA1E, FGF8, RHOXF2B, RP4-569D19.5, PIGX,
CRB1, KIAA1210, HNF1B, LRRC4C, RP11-503N18.5, FGF18, CNKSR2, LMO3, SYCP3, RND1, CACNA1A, KLLN, SLC26A4, SFI1, LYPD4, PCDH17, RSRC1, DCUN1D3, SERAC1, PEAK3, USF1, HIF3A, ZNF268, DAW1, ZNF688,
GPLD1, BTBD7P1, MARVELD3, CFAP157, LGI1, OPRK1, AC008686.1, RP5-928E24.4, TIMM50, HTATSF1P1, DLX6, UBTFL11, ZNF70, RP11-32D4.1, RP11-856M7.7, TSPY14P, CTD-3093M3.1, CTC-281M20.3, RP11-677O4.5, IGHD2OR15-2A, IGHD2OR15-2B, LA16C-2F2.5, RP11-373F14.1, CRYGGP, USP9YP18,
RP11-475F14.1, RP11-413N13.1, IGHVIII-26-1, RP4-655C5.7, IGHVIII-67-3, CTD-3216D2.4, ELOCP10, ELOCP34, IGHVIII-25-1, RP11-726G23.8, AC010518.3, REXO1L9P, RAB9AP5, LL22NC03-102D1.16, RP11-468N14.8, CTD-2057D4.2, RP11-529J17.5, IGHVII-67-1, USP9YP16, RP11-1437A8.2, RP11-586K12.5, ELOCP12, ELOCP6, RP11-76H14.5, RP11-395E19.5,
NMTRS-TGA3-1, AC005042.1, AC006499.9, AC008622.1, AC009121.1, AC011380.1, AC012363.1, AC016734.1, AC018902.1, AC022210.1, AC026449.1, AC055866.1, AC063956.1, AC063956.2, AC069499.1, AC073130.2, AC104581.1, AC105009.1, AL138751.1, AL158839.1, AL162426.1, AL356135.1, AP001888.1, CH17-184J24.2, CH17-184J24.3,
CH17-184J24.4, CH17-220P3.1, CH17-220P3.2, CH17-220P3.3, CR759815.1, CR847794.1, CT476828.15, CT476828.7, CT476828.8, GU182339.6, GU182343.5, GU182351.11, GU182354.3, GU182354.5, GU182358.3, IGHD1-1, IGHD1-14, IGHD1-20, IGHD1-26, IGHD1-7, IGHD1OR15-1A, IGHD1OR15-1B, IGHD2-21, IGHD4-11, IGHD4-17,
IGHD4-23, IGHD4-4, IGHD4OR15-4A, IGHD4OR15-4B, IGHD5-12, IGHD5-18, IGHD5-24, IGHD5-5, IGHD5OR15-5A, IGHD5OR15-5B, IGHD6-13, IGHD6-19, IGHD6-25, IGHD6-6, IGHD7-27, IGHV1OR16-2, IGHVIII-22-2, REXO1L10P, RP1-66C13.2, RP11-145M9.2, RP11-147B8.3, RP11-157B13.10, RP11-23E10.5, RP11-324E6.8, RP11-32B5.4,
RP11-483E23.12, RP11-536P16.11, RP6-166C19.17, RP6-166C19.18, RP6-166C19.20, RP6-166C19.23, SPDYE13, TRBD1, TRDD1, TRDD2, TRDD3, USP9YP24, VN1R105P, WI2-1043J20.1, XXBAC-BCX105G6.11, UBDP1, IGLV3-31, TRIM60P10Y, IGHD3OR15-3A, IGHD3OR15-3B, IGLVI-42, NUP210P2, RP11-598G2.1, USP9YP33, DNAJC19P2,
GU182338.2, AL049872.1, AC010518.2, RP11-5K16.3, AC008641.1, RP1-81D8.6, GU182352.6, AC006445.1, SLC25A1P2, RP11-27G13.5, TSPY23P, IGLVVII-41-1, IGHVIII-5-1, IGHVIII-67-2, TSPY24P, AC007967.2, TSPY16P, WI2-2221J1.1, CH17-223I5.10, RP11-147B8.2, RP11-483E23.5, KRT18P53, XXBAC-B33L19.10, GNG5P1, AC017019.1,
RP11-453N3.7, RP11-536C10.22, GU182353.5, AC137675.1, RP11-5C23.4, TRAPPC2P8, RP11-373F14.2, RP6-14C6.3, AC098784.1, USP9YP35, RP11-586K12.7, RP11-144A16.5, GU182343.7, IGHVII-65-1, AC009892.2, RP1-37N7.7, AC137527.2, PNPLA4P1, AC126407.1, AC097463.2, AC010154.2, RP11-536C10.17, RP11-390C19.1, AL135842.1, RP11-284H12.1
